Organism: Caenorhabditis elegans
Source: WormCat

Genes (2):
- dat-1 (Sodium-dependent dopamine transporter)
- eat-4 (Major facilitator superfamily (MFS) profile domain-containing protein;putative vesicular glutamate transporter eat-4)

Category: Neuronal function: synaptic function: transporter
